# Dermatomyositis_Muscle - Striated (Skeletal) (MMHCC)_GSE1551

Organism: Homo sapiens
Source: Harmonizome dataset GEO Signatures of Differentially Expressed Genes for Diseases
Set type: disease perturbation
Association: gene-disease associations by differential expression of gene following disease perturbation
Measurement: gene expression by microarray

Increased expression (300):
DNAJA1, MSL1, RC3H2, RHOA, FBXO7, GTF3A, EIF4A3, GFUS, PRPF19, DUSP14, CRYAB, XPO6, MTCH1, RPP30, PPFIBP2, TRIP12, RER1, ZNF207, ETF1, PRR13, B2M, RTRAF, CHPT1, TM9SF1, CASP4,
TMED10, KLHDC4, SSH1, IKBKG, SUSD6, DDX50, TRAPPC3, WHRN, SH3GLB1, RMND5B, DDX10, INTS6, MORF4L2, HNRNPAB, TTC17, NFE2L1, REEP5, CTTNBP2NL, RMC1, GRAMD4, MTDH, PIGT, TERF2IP, SP100, RNF8,
ACLY, BCL7B, CCDC92, PAPOLA, PTPRK, NSMCE4A, NFX1, DDOST, PITPNB, SAT1, INTS5, OGFRL1, SHQ1, CBY1, DMWD, NSUN3, SYNCRIP, CCND3, RXYLT1, SAR1B, TSPYL2, RFX5, ARPC3, YTHDF1, BLMH,
ODC1, GPHRB, GTF3C2, LRP10, DYNLRB1, POMP, ORAI3, DDX18, PSMB5, CIAPIN1, JAK1, HSPB8, HSP90AA1, DPAGT1, WDR5B, AAGAB, CDC37L1, BLVRA, RAN, EIF4A1, HYAL2, LILRB5, PSMC4, RPS14, MYO1E,
CST3, SLC38A2, TMEM147, GTF3C1, PHTF1, HMGN2, CYREN, TCP1, PLPP1, PCDHGA1, RNASEH2A, OSBPL10, DOK2, SPG21, ADM, HSPH1, SRP72, WIPF2, KDELR3, PPME1, LMBR1L, TIMM8B, RESF1, IFT57, SLC3A2,
SEC24A, NUP98, CRTC3, GEMIN8, SHFL, CCNH, DUSP22, CFL1, TMX2, KIF3B, ABCC1, CTTN, LRRC49, CNPY2, RBM15B, PPA1, RPL41, NDST2, WAC, HAUS7, PPP2CA, EIF5B, STX4, MAP7D1, HFE,
ATP6V1E1, KATNIP, UVRAG, SLN, UBE2E1, U2AF1, PSMC5, PITPNA, ADPGK, SHC1, DHX29, HSPB3, MGRN1, LAMC1, TXNDC9, TRMT5, CTNNA1, YWHAB, PPP4R1, ETS2, ARHGEF18, GMEB2, SLC6A11, HSPB1, LEPROTL1,
INPP1, MRPL49, PSEN1, UGP2, JTB, PAIP1, ATAD2B, VAMP2, ZNF764, SF1, CBFB, TMEM97, GDI1, CHST3, BAZ1A, PLEK, PIGB, TRIM14, COG2, FAM222B, ZBED5, SRP19, SELENOT, USP13, GIMAP5,
TEX10, GRIA2, SERPINB1, SAMHD1, MCRS1, HMGN4, RHOG, RPS6KB1, ZBTB24, DDX39A, NUP85, HARS1, CCT4, CCT3, SMC6, NCSTN, RING1, PUM3, NUP88, PSMG2, PON2, BICRA, MYG1, VDR, CKAP5,
LYRM4, PRPSAP1, CD47, ZMAT3, TRIM33, TTC19, EDA, RPS27L, MED13L, MTG1, PPP2R5E, HEXB, GPN1, MTF1, PLEKHO1, RNF139, RPL19, TUBA1C, KLHL2, ODR4, BIN3, AP2A2, SLC35H1, P4HTM, SNX11,
HSPE1, SRRD, PUS7, RIT1, GPATCH8, HINT1, EFHD2, PHC2, LYN, ERGIC3, TMEM40, EXOSC4, EIF3B, SLC35A2, HTRA2, AIPL1, CORO1C, TTLL7, PCDHGC3, BBLN, GART, EMC7, PPIA, VAC14, NEK11,
VPS37A, GPATCH2, GRK3, SLC2A3, MINPP1, GAK, NFE2L3, BBS9, ZNF609, ATN1, PRPF3, ELP4, HK1, CHN2, HSPA4, NAA35, HYOU1, SEC13, STRAP, DCAF8, DND1, BABAM1, HEATR1, SDF2L1, SPCS2

Decreased expression (300):
G3BP1 ARFGEF1 QARS CKM VDAC3 EIF3L NNT OXA1L RPS5 QTGAL EEF1B2 RPL22 UQCRC2 RPL4 DPH5 TOMM20 ARHGAP29 IARS2 MDH2 DUSP11 MAP3K4 TTC36 HSD17B4 MRPL4 ZHX2
UQCRB ZNF665 CUEDC2 NDUFS3 FAM162A RPL10A METTL9 PCGF2 DIP2C DDHD2 PRCC DIS3 RDX DDX1 CAPN3 PSMF1 TNNC1 ADIPOR2 AKR7A2 MTMR4 FBXO46 GAPT RPL15 NR3C1 QSER1
NCOR1 MED12 ISCA1 RPS28 PCF11 RPL13 DNMBP SNUPN TRIAP1 FBXW2 BZW2 WWC1 PPP6R2 ATP5PB IPO5 CARS2 SOS1 ACOT11 OGFOD2 MYL1 ABHD14A PTCD3 MRPL15 GABARAPL2 PTGDR2
ERLIN2 SLC25A3 ATP5PO TOR1AIP1 LIM2 NDUFS2 C1QBP GFOD1 SUMO3 LARP4B FRAT2 R3HDM2 SLC35D1 TARBP1 NDUFC1 ELAVL1 UQCR11 DLD FRY GSTM4 RPL31 UXS1 PABPC4 WDR82 GM2A
MOSPD2 MYL2 MOAP1 THRB PARP1 SLC16A1 ATP2B4 TTN MAML3 FEN1 ATXN10 POLDIP2 PRH1 SEPTIN7 COQ3 BSDC1 KDM6A PLA2G2D SEC23A MARF1 NDUFA9 DOLPP1 TM6SF1 CNOT9 GCN1
HSBP1 NOP53 ISOC1 ESD PFDN5 PNPLA4 CFAP410 ASXL1 CYB5R1 OR2H2 CASP9 MCCC1 FASTKD1 EMP2 SLC44A5 PRMT2 COX6B1 ST7 MLH1 AP2B1 MRM2 WDR47 GIN1 USPL1 DGCR8
SSTR2 ARSL PSMB7 PLN RUSC2 H3C3 OXCT1 ADAMTS12 KDM4C HIGD2A AKAP8 VPS8 CEP57 UQCRH CHCHD7 APEX1 GPD1L UPF2 RASL12 MOCS2 CEP70 GOLGB1 SUCLG1 SERPINA4 CDC16
MLH3 NDUFV2 HLTF LITAF ENDOG CACNA1S NOLC1 MYO15B CC2D2B CREM AASDHPPT DNAJA2 ZFX APPL2 ACTN2 TRAPPC2 MAP3K11 DLC1 INHA ATP5MG UPF3A CRADD ATG5 ACBD3 CEACAM1
DHCR7 RPL27 MRPS15 SMG7 RRAGB SNTN MRPL16 PSME3IP1 ABRAXAS2 RSAD1 MRPS18B PGPEP1 DCTD HIF1AN MAML1 CELSR2 TNNT1 WDR55 RPL27A NDUFV1 RPL26 TBC1D2B UAP1 SOX10 CCNI
ACKR5 MRPS11 RPSA CEACAM5 NUP107 TIA1 CHMP3 USP9X DROSHA SEC14L5 ACTA2 LOC100506469 RPS20 SLF2 COPS4 HECW1 NHP2 CYB5B CEP43 ADAM19 HNRNPA0 MYO7A PTPRB SEM1 COX7B
CBFA2T3 WDR70 HYI RNF144A ATP5MC1 ALAS1 TPM1 RPS6 PHYH ESR2 RAB21 SUZ12 CHCHD3 TMEM131 ECHS1 RAD21 TMED2 RS1 TMEM108 DMD ITGA9 GNAI1 TPD52L2 USP15 SIGLEC7
ZNHIT3 DHRS1 NME5 MAP3K3 ARHGAP32 RPIA PRDM12 RBMS3 ARL1 CUL5 NSDHL HERC1 IDH3B KRT8P12 ZNF239 FGD1 HARS2 KIAA0232 ARHGEF6 PRDX2 UBE3A PAX4 AQP6 HMG20A DGAT1

Study: GSE1551
Link: http://www.ncbi.nlm.nih.gov/geo/query/acc.cgi?acc=GSE1551
